type 2 galanin receptor binding
Bos taurus, Gene Ontology annotations

Binding to a type 2 galanin receptor.

Identifier: GO:0031765
Parent terms: is a galanin receptor binding
Aspect: molecular function
Evidence codes: ISS sequence or structural similarity

Genes annotated directly (2):
- GAL (galanin and GMAP prepropeptide): enables, ISS
- SPX (spexin hormone): enables, ISS
